Relations of Homo sapiens ALKBH6 in curated interaction databases, through Pathway Commons

ALKBH6 interacts with HNF1A (BIND) [PMID 14988562]; HNF4A (BIND) [PMID 14988562]; RUNX1 (IntAct) [PMID 35914814]; TOP3B (BioGRID) [PMID 35748872].